regulation of hemopoiesis (GO:1903706)
Danio rerio, FishEnrichr library GO Biological Process 2018

Set type: genes annotated to a Gene Ontology biological process

Genes (15):
nfkbiaa, pdgfra, tfpi2, cisha, gata1a, klf6a, myd88, gpr65, tnfrsf1b, runx1, adora2b, csf3r, ccl25b, tlr4bb, kdm1a
